Organism: Candida dubliniensis CD36
Source: Gene Ontology annotations
Aspect: biological process
Evidence codes: IEA electronic annotation

Genes annotated directly: acts upstream of or within, IEA (8):
- CD36_12300 (peptidylprolyl isomerase family protein)
- CD36_86340 (putative cyclophilin)
- CPR6 (peptidylprolyl isomerase)
- CD36_86110 (putative cyclophilin)
- CPR3 (peptidylprolyl isomerase)
- CD36_80870 (peptidylprolyl isomerase)
- CD36_85520 (uncharacterized protein)
- CYP1 (peptidylprolyl isomerase)

GO term: protein peptidyl-prolyl isomerization
The modification of a protein by cis-trans isomerization of a proline residue.
Identifier: GO:0000413
Synonyms: protein proline isomerization
Parent terms: is a peptidyl-proline modification
